GO term: positive regulation of glycogen catabolic process
Species: Canis lupus familiaris
Database: Gene Ontology annotations
Description: Any process that activates or increases the frequency, rate or extent of the chemical reactions and pathways resulting in the breakdown of glycogen.
Identifier: GO:0045819
Synonyms: positive regulation of glycogen breakdown; positive regulation of glycogen catabolism; positive regulation of glycogen degradation; positive regulation of glycogenolysis; up regulation of glycogen catabolic process; up-regulation of glycogen catabolic process
Parent terms: is a regulation of glycogen catabolic process; is a positive regulation of catabolic process; is a positive regulation of glycogen metabolic process
Regulates: positively regulates glycogen catabolic process
Aspect: biological process
Evidence codes: IEA electronic annotation

Genes annotated directly (1):
- PHKA1 (phosphorylase kinase regulatory subunit alpha 1): involved in, IEA
